Compound: DIENOCHLOR
Species: Homo sapiens
Database: DGIdb

Targets (4):
- THRB (thyroid hormone receptor beta): DTC
- VDR (vitamin D receptor): DTC
- POLK (DNA polymerase kappa): DTC
- APEX1 (apurinic/apyrimidinic endodeoxyribonuclease 1): DTC
